# estradiol

Organism: Homo sapiens
Source: Harmonizome dataset GeneRIF Biological Term Annotations
Set type: biological term
Association: gene-biological term associations from literature-supported statements describing functions of genes
Measurement: association by literature curation

A 3-hydroxy steroid that is estra-1,3,5(10)-triene substituted by hydroxy groups at positions 3 and 17. (Chemical Entities of Biological Interest Ontology, CHEBI_23965)

Genes (155):
SHBG, LIPE, NFKB1, PRDM2, HGF, IL2RA, ADIPOQ, CCL2, LEP, NOS3, LEF1, UCN2, IGF1R, NCOA1, HLA-G, CXCL8, PTEN, GH1, CCND1, ITGAX, HAS1, MIR148A, MIR155, ERBB2, IL6,
NR5A1, MMP13, TNFSF11, GHR, ATF3, CGB3, CRHR2, TNFRSF11B, MBD4, ERBB3, KMT2A, VCAM1, CHRNA9, HOTAIR, GPER1, BDNF, THBS1, BRCA1, MIR135B, CASP6, MLH1, IGF1, TERT, HSD17B7, CYP19A1,
PRL, PON2, NCOA3, CCN2, CYP17A1, SERPINE1, APP, INHA, TRIM25, TP53, LDLR, PRKCA, TFF1, FSHB, RPS6KB1, STS, STAR, SULT1A1, CALR, RERG, C3, INHBB, EGF, PON1, SOCS2,
AMH, HSD11B2, CPB2, SP1, FOS, OXTR, LEPQTL1, CYP2B6, HIF1A, STC1, PIK3CG, PTX3, PRLR, HSD17B1, AKT1, LHB, MPO, GHRL, CYP1A2, AVP, SLC24A3, AR, MMP2, TLR4, LGALS3,
MYOC, CDH5, DDAH1, ID1, HSPA4, HSD17B2, EZH2, ABCB11, TNF, PGR, CRP, IL1B, HTR1A, GSTM1, SLC8A1, TNC, CYP2A6, GNRH1, TCL1A, MSH2, MAPKAP1, MDK, PELP1, MAP3K11, TIMP1,
HSPA5, RACGAP1, PPARG, IGFBP1, HPSE, MTHFR, ABCC2, EGFR, VEGFA, PHB2, CACNA1C, CIP2A, MMP9, SDC2, AREG, ESR2, TP53INP1, BTG2, MSI1, HSD17B12, CYP1B1, HSPB8, BUB1, COMT, RHOU,
SULT2B1, PDIA2, ESR1, MICA, RETN
